Muscular Dystrophy
Homo sapiens, Enrichr library GeDiPNet 2023

Set type: genes associated with a disease
Resource: http://gedipnet.bicnirrh.res.in/

Genes (79):
- DPM3 (dolichyl-phosphate mannosyltransferase subunit 3, regulatory)
- SGCG (sarcoglycan gamma)
- LIMS2 (LIM zinc finger domain containing 2)
- ACHE (acetylcholinesterase (Yt blood group))
- BUB1 (BUB1 mitotic checkpoint serine/threonine kinase)
- TNPO3 (transportin 3)
- DNAJB6 (DnaJ heat shock protein family (Hsp40) member B6)
- PRIMA1 (proline rich membrane anchor 1)
- PMM2 (phosphomannomutase 2)
- FRG1 (FSHD region gene 1)
- RXYLT1 (ribitol xylosyltransferase 1)
- TRIP4 (thyroid hormone receptor interactor 4)
- SYNE1 (spectrin repeat containing nuclear envelope protein 1)
- POMGNT1 (protein O-linked mannose N-acetylglucosaminyltransferase 1 (beta 1,2-))
- SIL1 (SIL1 nucleotide exchange factor)
- PSAT1 (phosphoserine aminotransferase 1)
- SYNE2 (spectrin repeat containing nuclear envelope protein 2)
- RIF1 (replication timing regulatory factor 1)
- POMGNT2 (protein O-linked mannose N-acetylglucosaminyltransferase 2 (beta 1,4-))
- POMK (protein O-mannose kinase)
- DOK7 (docking protein 7)
- HNRNPA1 (heterogeneous nuclear ribonucleoprotein A1)
- CAV3 (caveolin 3)
- COL12A1 (collagen type XII alpha 1 chain)
- HSPB8 (heat shock protein family B (small) member 8)
- DAG1 (dystroglycan 1)
- TOR1AIP1 (torsin 1A interacting protein 1)
- SGCD (sarcoglycan delta)
- GMPPB (GDP-mannose pyrophosphorylase B)
- COL6A2 (collagen type VI alpha 2 chain)
- PLEC (plectin)
- LARGE1 (LARGE xylosyl- and glucuronyltransferase 1)
- PNKP (polynucleotide kinase 3'-phosphatase)
- ANO5 (anoctamin 5)
- BUB1B (BUB1 mitotic checkpoint serine/threonine kinase B)
- B4GAT1 (beta-1,4-glucuronyltransferase 1)
- FKTN (fukutin)
- LAMA2 (laminin subunit alpha 2)
- CHKB (choline kinase beta)
- TTN (titin)
- SGCB (sarcoglycan beta)
- LMNA (lamin A/C)
- TMEM43 (transmembrane protein 43)
- AHCY (adenosylhomocysteinase)
- CRYAB (crystallin alpha B)
- B3GALNT2 (beta-1,3-N-acetylgalactosaminyltransferase 2)
- COL6A1 (collagen type VI alpha 1 chain)
- POMT1 (protein O-mannosyltransferase 1)
- NEB (nebulin)
- PIEZO2 (piezo type mechanosensitive ion channel component 2)
- SMCHD1 (structural maintenance of chromosomes flexible hinge domain containing 1)
- RYR1 (ryanodine receptor 1)
- BCHE (butyrylcholinesterase)
- NR0B1 (nuclear receptor subfamily 0 group B member 1)
- TCAP (titin-cap)
- INPP5K (inositol polyphosphate-5-phosphatase K)
- PHGDH (phosphoglycerate dehydrogenase)
- CEP57 (centrosomal protein 57)
- DMD (dystrophin)
- SGCA (sarcoglycan alpha)
- FKRP (fukutin related protein)
- POPDC1 (popeye domain cAMP effector 1)
- CRPPA (CDP-L-ribitol pyrophosphorylase A)
- COL4A1 (collagen type IV alpha 1 chain)
- BAG3 (BAG cochaperone 3)
- CAVIN1 (caveolae associated protein 1)
- DPM1 (dolichyl-phosphate mannosyltransferase subunit 1, catalytic)
- TRIP13 (thyroid hormone receptor interactor 13)
- PYROXD1 (pyridine nucleotide-disulphide oxidoreductase domain 1)
- SELENON (selenoprotein N)
- TRIM32 (tripartite motif containing 32)
- POMT2 (protein O-mannosyltransferase 2)
- DYSF (dysferlin)
- HNRNPA2B1 (heterogeneous nuclear ribonucleoprotein A2/B1)
- BUB3 (BUB3 mitotic checkpoint protein)
- CAPN3 (calpain 3)
- TTN-AS1 (TTN antisense RNA 1)
- GK (glycerol kinase)
- COL6A3 (collagen type VI alpha 3 chain)
